Organism: Homo sapiens
Source: Harmonizome dataset GO Biological Process Annotations 2023
Set type: biological process
Association: gene-biological process associations from curated gene annotations
Measurement: association by literature curation

Genes (10):
- CDS2 (CDP-diacylglycerol synthase 2)
- CRLS1 (cardiolipin synthase 1)
- PTPMT1 (protein tyrosine phosphatase mitochondrial 1)
- PGS1 (phosphatidylglycerophosphate synthase 1)
- TAFAZZIN (tafazzin, phospholipid-lysophospholipid transacylase)
- PLA2G6 (phospholipase A2 group VI)
- TAMM41 (TAM41 mitochondrial translocator assembly and maintenance homolog)
- PLSCR3 (phospholipid scramblase 3)
- GPAM (glycerol-3-phosphate acyltransferase, mitochondrial)
- SLC27A1 (solute carrier family 27 member 1)

Gene list: phosphatidylglycerol biosynthetic process
The chemical reactions and pathways resulting in the formation of phosphatidylglycerols, any of a class of phospholipids in which the phosphatidyl group is esterified to the hydroxyl group of glycerol. (Gene Ontology, GO_0006655)
Link: http://amigo.geneontology.org/amigo/term/GO_0006655
